PMC4234068 F1
Homo sapiens, Enrichr library PFOCR Pathways 2023

Study: PMC4234068
Set type: genes read from a pathway figure of a published paper
Resource: https://pfocr.wikipathways.org/

Genes (12):
- C6 (complement C6)
- C7 (complement C7)
- C2 (complement C2)
- CD59B
- FH (fumarate hydratase)
- C3 (complement C3)
- TCN1 (transcobalamin 1)
- CD59 (CD59 molecule (CD59 blood group))
- CR1 (complement C3b/C4b receptor 1 (Knops blood group))
- C5 (complement C5)
- C9 (complement C9)
- FLNB (filamin B)
